Organism: Xenopus laevis
Source: Gene Ontology annotations
Aspect: molecular function
Evidence codes: IEA electronic annotation; ISS sequence or structural similarity

Genes annotated directly (4):
- alkbh2.L (alkB homolog 2, alpha-ketoglutarate-dependent dioxygenase L homeolog): enables, IEA
- alkbh1.L (alkB homolog 1, histone H2A dioxygenase L homeolog): enables, IEA
- alkbh3.L (alkB homolog 3, alpha-ketoglutarate-dependent dioxygenase L homeolog): enables, IEA
- fto.L (FTO alpha-ketoglutarate dependent dioxygenase L homeolog): enables, IEA; ISS

GO term: broad specificity oxidative DNA demethylase activity
Catalysis of the reaction: a methylated nucleobase within DNA + 2-oxoglutarate + O2 = a nucleobase within DNA + formaldehyde + succinate + CO2. Catalyzes oxidative demethylation of the DNA base lesions N1- methyladenine, N3-methylcytosine, N1-methylguanine, and N3- methylthymine. Can also act of RNA.
Identifier: GO:0035516
Synonyms: 2-oxoglutarate-dependent DNA demethylase
Parent terms: is a 2-oxoglutarate-dependent dioxygenase activity; is a DNA demethylase activity
